Organism: Homo sapiens
Source: DSigDB
Evidence: approved drug, ChEMBL activity

Targets (5):
- CYP1A2 (cytochrome P450 family 1 subfamily A member 2)
- CYP2C19 (cytochrome P450 family 2 subfamily C member 19)
- CYP2C9 (cytochrome P450 family 2 subfamily C member 9)
- CYP2D6 (cytochrome P450 family 2 subfamily D member 6 (gene/pseudogene)): Potency 12589.3 nM; Potency 3981.1 nM; AC50 12589.2 nM; AC50 3981.07 nM
- CYP3A4 (cytochrome P450 family 3 subfamily A member 4)

Compound: diphenhydramine
